MAGED1 (Homo sapiens): relations recorded in MSigDB transcription factor motif sets

MAGED1 has its expression controlled by AR; ETS1; GABPA; GABPB2; GCM1; HNF4A; JUN; MAZ; MIF; MYOD1; NFE2L1; NR3C1; NRF1; PAX4; PTF1A; REPIN1; RFX1; SP1; SPI1; ZBTB18; ZIC1.